Organism: Mus musculus
Source: miEAA, GO Annotations indirect mature

microRNAs (27):
mmu-miR-106a-5p, mmu-miR-106b-5p, mmu-miR-1192, mmu-miR-138-5p, mmu-miR-146b-5p, mmu-miR-17-5p, mmu-miR-195a-5p, mmu-miR-199a-5p, mmu-miR-200a-3p, mmu-miR-204-5p, mmu-miR-20a-5p, mmu-miR-20b-5p, mmu-miR-217-5p, mmu-miR-22-3p, mmu-miR-223-3p, mmu-miR-24-3p, mmu-miR-26a-5p, mmu-miR-27b-3p, mmu-miR-29b-3p, mmu-miR-327, mmu-miR-34a-5p, mmu-miR-495-3p, mmu-miR-5101, mmu-miR-615-5p, mmu-miR-7b-5p,
mmu-miR-9-5p, mmu-miR-93-5p

microRNA set: positive regulation of macrophage apoptotic process (GO:2000111)
